# gap junction channel activity involved in cardiac conduction electrical coupling

Organism: Mus musculus
Source: Gene Ontology annotations
Aspect: molecular function
Evidence codes: IEA electronic annotation; ISO sequence orthology; TAS traceable author statement

A wide pore channel activity that enables a direct cytoplasmic connection from one cardiomyocyte to an adjacent cardiomyocyte. The gap junction passes electrical signals between the cells contributing to cardiac conduction.

Genes annotated directly (2):
- Gja5 (gap junction protein, alpha 5): enables, IEA; ISO
- Gja1 (gap junction protein, alpha 1): enables, TAS PMID:26403541

Further genes annotated to more specific terms (2):
Gjc1, Gjd3

Identifier: GO:0086075
Parent terms: is a gap junction channel activity involved in cell communication by electrical coupling
Child terms with annotated genes: gap junction channel activity involved in atrial cardiac muscle cell-AV node cell electrical coupling (1); gap junction channel activity involved in AV node cell-bundle of His cell electrical coupling (3); gap junction channel activity involved in bundle of His cell-Purkinje myocyte electrical coupling (1)
